Gene list: CEBPB 26923725 Chip-Seq HEMOGENIC-ENDOTHELIUM Mouse
Species: Mus musculus
Database: Enrichr library ChEA 2022
Study: PMID:26923725
Set type: target genes near binding peaks of a transcription factor in ChIP experiments
Resource: https://maayanlab.cloud/chea3/

Genes (1461):
Nck2, Scel, Jazf1, Cdc42bpa, Kcnk16, Usp10, Arhgap23, Klhl6, Aqp7, Ntrk2, A1bg, Bcl6, Foxq1, Hes1, Rpf2, Gphn, Ankfy1, Slc34a2, Sir2l1, Krr1, Ndfip2, Efhb, Cenpf, Cdh11, Slc4a3,
Trpc4ap, Nup35, Socs5, Slc8a3, Ola1, Rfx4, Cckar, Med20, Rasgrf1, Mapk10, Omd, Clic6, Papss2, Gcnt2, Snx20, Ntf3, Tshz3, Gns, Tmem44, Aldh8a1, Ikzf2, Cmtm4, Nom1, Arhgap24, Daglb,
Prf1, Egf, Pard6g, Rev1, Abt1, Gzf1, Agap1, Tmem108, Maf, Chtf18, Lsm14a, Rab3il1, Ttbk1, Stat5b, Arhgef11, Ly6g6f, Dok5, Sos2, Trim38, Cldn23, Slc25a28, Tbc1d7, Cmtm5, Cog3, Scn1a,
Zc3h12a, Tnip1, Ywhah, E2f6, Abcg8, Arfip2, Por, Ddc, Zbtb10, Dicer1, Rab32, Nr4a3, Stx16, Mprip, Pop1, Srp19, Plxdc1, Tbc1d5, Hyou1, Ado, Mast2, Irx4, Grip1, Kif11, Arl3, Pdgfra,
Txnl1, Ccnb2, Enoph1, Rbm22, Fat3, Bptf, Lrrn2, Npvf, Isl1, Ctnna3, Slc11a2, Rgs10, Sertad1, Igsf3, Fam47e, Fnbp4, Tmem51, Spire2, Rasa3, Itm2c, Brdt, Pard6b, Rps13, Cxcr5, Ccnd3,
Cyp11a1, Grhl2, Nherf4, Mycbpap, Zmynd12, Smoc1, Eif3c, Phldb2, Kdm3b, Grem2, C1qtnf1, Met, Mfsd6, Nr5a2, Itga6, Gcnt1, Pgbd1, Slc12a2, Fam98b, Kcng1, Dusp1, Elavl1, Crhr2, Iqgap3, Rassf5,
Ccdc85a, Ranbp6, Gosr1, Mlycd, Prkacb, Pip5k1c, Ccdc121, Cdkn2b, Tbc1d22a, Rnf13, Prdm9, Ccbe1, Kdm5a, Prep, Galr1, Onecut3, Brd8, Krt82, Sort1, Ly6g5c, Mtmr10, Glis3, Tm9sf4, Uqcrc1, Tulp4,
Caln1, Kcnh3, Ipo11, Slc35a3, Mycn, Prodh, Col25a1, Ppig, Tekt2, Mtmr2, Rap2b, Capn8, Ush1g, Tspan9, Wdfy3, Rsbn1, Klf6, Rps20, Fhad1, Tgfb3, Frmd4b, Dusp22, Mtus2, Rnf19a, Smad3,
Dmxl1, R3hcc1, Galnt2, Gtsf1, Cdr2, Ttc28, Tesc, Sh2d4a, Rhob, Psmc4, Myl6b, Vamp1, Zfp1, Psmc5, Plcxd1, Vav3, Kdr, Cdk2ap2, Golm1, Nmur1, Slc26a5, Vps13c, Zhx1, Tead4, Cdc7,
Thpo, Acsbg2, Scn10a, Anxa13, Zdhhc21, Spock2, Asgr2, Senp6, Dazl, Rgs6, Rps27, Htr7, Dynll2, Gucy2c, Ugp2, Prpf40a, Catsper3, Ambp, Gtf2ird1, Dlx3, Mreg, Ppm1e, Blmh, Myl9, Gsta1,
Lemd1, Snurf, Cks2, Glp1r, Nat1, Sf3b2, Lrrtm3, Cep70, Ppp1r3b, Slc38a2, Notch3, Stk24, Slc8a1, Lrrc63, Pld5, Msrb3, Il1b, Frk, Pparg, Cgnl1, Colec12, Espn, Tmem81, Loxhd1, Acbd3,
Mpnd, Epas1, Hlf, Nfyc, Hlcs, Fam3c, Mnt, Grpel1, Apip, Me3, Sppl3, Gbe1, Foxo1, Cdc42bpb, Ankrd44, Tnfrsf19, Atl2, Tbx21, Esrp1, Hbp1, Cpa5, Thbs1, Styxl1, Atf7, Musk, Gas1,
Adamts2, Shroom3, Slc23a2, Hmgcs2, Rfc5, Steap4, Lingo1, Casq2, Pmp22, Tspan8, Hsd17b2, Slc25a26, Hsf5, Lnx1, Calcoco1, Trim29, Acads, Ptgr2, Foxb1, Cds2, Snx25, Chst1, Ppp1r1c, Eps15, Ldhal6b,
Hsf2bp, Tgm2, Sec61b, Smarca2, Tns1, Snd1, Atxn10, Ankrd1, Bmp3, Rad51, Gsc, Otp, Snx13, Strada, Cpne4, Mylip, Rif1, Txndc8, Maea, Gata2, Zfp42, Atp1a1, Fzd9, Boc, Enpp4,
P2rx1, Grtp1, Eif2s2, Evi5l, Fbxw7, Ccdc54, Ddr1, Rab2a, Ifit3, Syt17, Cth, Fbxo46, Exog, Ppcdc, Gdnf, Ncor1, Ptpn20, Slc30a10, Tpk1, Rnf24, Herc1, Akt2, Auh, Prokr2, Cntln,
Atad1, Sh3gl3, Ankrd48, F3, Neto2, Tnfrsf1a, Tpm1, Myo1e, Slc18a3, Slc24a3, Fam185a, Rbms1, Rfx8, Nsd1, Pawr, Def8, Lrig1, Pitpna, Chgb, Eif4ebp3, Pln, Map2k5, Slc36a1, Adipor2, Cryzl1,
Cnnm1, Prokr1, C1s1, Slc16a14, Zranb1, Slc1a4, Zfp64, Pfdn4, Tsc22d1, Rad21, St3gal6, Nobox, Nbea, Myzap, Grm4, Tcf15, Mex3b, Bid, Usp44, Trio, Vim, Il12a, Bmp7, Rbm19, Rad54l2,
Zc3hc1, Homer1, Hspg2, Nipbl, Olfm2, Smarce1, Nsg1, Vrk1, Ifng, Taok1, Taf12, Psmb7, Gjb6, Mnd1, Setd4, Enc1, Timm22, Elovl5, Slc39a8, Arid1a, Apoa1, Ptgds, Myh4, Fancd2, Pabpc1,
Grb10, Zfhx3, Ccdc80, Plcg2, Ccm2, Ppp1r14d, Hmcn1, Ankrd11, Hsd17b1, Vps8, Klf4, Arnt, Elk3, Ralgapa2, Akap11, Pemt, Cdh15, Stard8, Umps, Parva, Fgl2, Mrpl14, Fam107b, Tns3, Ark2c,
Stk31, Pde7b, Cox7a2l, Abcc5, Fzd10, Luzp1, Sorbs2, Nf1, Pkn2, Abcg1, Vma22, Tbx18, Doc2b, Ccr3, Nr2e1, Btn1a1, Myl2, Pigc, Map3k8, Jph3, B3galt1, Cd83, Pbx1, St8sia2, Tnfrsf8,
Actn2, Gal3st3, Gldn, Scg3, Hsbp1, Gatm, Arhgap26, Caprin1, Ltbp1, Flrt1, Gypc, A4galt, Ccdc158, Msra, Slc1a3, St3gal1, Neil3, Depdc5, Vwa3a, Ltv1, Cdkn3, Ift70b, Purb, Syt12, Arnt2,
Ankdd1b, Mrps18a, Dnpep, Cnnm3, Klhl17, Fnbp1, Cpeb3, Stx8, Nfe2l2, Bccip, Serpini1, Ctsk, Lrrc3b, Atg7, Plxnb1, Exd1, Gnb1l, Kcnj16, Wsb1, Cc2d1b, Cubn, Fdx1, Tbc1d16, Cdc42ep4, Wdr5,
Smad6, Ly86, Cldn12, Nedd9, Trim8, Fras1, Cnot10, Dppa3, Tnfsf8, Urb2, Dlgap1, Etv6, Gpd2, Snapc5, Ankrd55, Engase, Scx, Hgsnat, Mxd1, Mylk, Lmnb1, Cask, Meis1, Slc16a1, Susd4,
Ung, Dmrtb1, Lsm3, Bclaf1, Rhbdf2, Aplp2, Baiap2l2, Cyp26b1, Hnf1b, Nuf2, Hmgxb3, Banf2, Sfrp1, Tbc1d2b, Ppargc1b, Eif4e2, Slc36a3, Kifap3, Smurf2, Irx5, Sh3glb1, Cripto, Pdhx, Impa2, Dmrta2,
Runx1, Agbl3, Slc30a8, Adh4, Susd1, App, Jmy, Acer2, Abi1, Arfgap1, Rasgrp2, Ctla4, Tmtc4, Irf5, Uqcrfs1, Nans, Rev3l, Fam20c, Coro2b, Cideb, Nptx1, Cep135, Myl3, Angel2, Akt3,
Nr3c1, Art4, Zc3h6, Arpc5l, Galc, Hapln1, Sos1, Rtn4rl2, Bub3, Fignl1, Cbs, Samd7, Ppp3r1, Cdnf, Ddi2, Tm2d1, St8sia4, Klhl11, C1galt1, Setd7, Larp1, Edn2, Zcchc14, Ankrd35, Tmem65,
Slain2, Uggt1, Prkd1, Tm9sf3, Pik3c2g, Adk, Setd5, Add2, Fbxw4, Cdc45, Fnbp1l, Zap70, Fas, Pafah2, Dzip1l, Ywhaz, Baiap2l1, Sgce, Npas3, Stk35, Onecut2, Pomt1, Zfr, Clip2, Coro1c,
Angptl7, Cdc6, Sar1a, Palmd, Rere, F2, Bckdhb, Nat10, Cd52, Slc30a5, Farsb, Irf8, Cd70, Akap13, Gprc5b, Fam181b, Pfkfb3, Syt13, Zdhhc13, Tfdp2, Gorab, Wdr41, Pten, Reg4, Tbca,
Etnk2, Cacna2d3, Gpbp1, Syt1, Trim44, Anxa2, Ccl1, Higd1a, Ankrd50, Tcf7l2, Dhx15, Hrh2, Rps24, Psd3, B3galnt2, Dlat, Bcas1, Dad1, Slc7a11, Crbn, Hmgn5, Tm4sf4, Abra, Gdf11, F13a1, Csnk1a1,
Stk33, Xpo1, Wdhd1, Sox21, Klhdc10, Pak6, Nrip1, Eif2d, Abca1, Spesp1, Trib1, Vps18, Arhgap12, Psmd14, Slc29a3, Usp50, Upk2, Sec16a, Umodl1, Npepps, Atp6v1c1, Pcolce2, Mobp, Camk2n2, Mab21l2,
Glmn, Ahcy, Mat2b, Txnrd3, Anp32b, Abcd2, Tchp, Tfdp1, Mamdc2, Ifngr2, Dhrs7, Rad9b, Slc30a2, Radil, Adamts3, Lrp2, Ndrg1, Omg, Aasdhppt, Tpd52, Lamc2, Sumo2, Otoa, Dip2a, Slc22a6,
Slc25a33, Nkx6-1, Mylk2, Plcb4, Rock2, Sp1, Kcnk2, Sf1, Insr, Clec1b, Rell2, Nkx2-3, Spata13, Dscaml1, Hs3st2, Cmc1, Etf1, Sema4f, Anapc10, Tnrc6b, Irx3, Myo1g, Aldh1a2, Rgs3, Vcl,
Fam76b, Sh3pxd2b, Add3, Camk2d, Lrrc52, Plxna1, Sesn2, Daam1, Atp10a, Fank1, Rptor, Gsto1, Dis3l2, Adamts6, Sertad2, Btbd17, Ube3a, B4galt5, Gcm1, Pkig, Tank, Pgpep1l, Pax7, Usp40, Spata7,
Sack1h, Clvs1, Atp11a, Gp2, Cdc42ep2, Ush2a, Rasgrf2, Tiparp, Nkain1, Avpr1a, Atp2b4, Apod, Tnik, Synpr, Rpl13, Msh2, Rab24, Chmp1a, Foxe1, Tnfaip3, Kcnab2, Hebp2, Myo1h, Rfng, Nek5,
Usp31, Gpr12, Veph1, Fbxl17, Ift56, Rhobtb2, Rai1, Rbp1, Rbm17, C1qtnf3, Smyd3, Nup210l, Tmc1, Ets1, Nqo2, Sec14l4, Rad23b, Spata2, Atrnl1, Pbld1, Tmem203, Spo11, Top1, Spats2, Ttc9b,
Dmrta1, Gpr161, Cacna1e, Atl1, Cmtm7, Atad5, Mcf2, Pcgf5, Mga, Mgam, Leprot, Rai14, Msi1, Agfg1, Cdh13, Rufy1, Proz, Cyld, Cdca7, Cmklr1, Atp13a3, Cd47, Pdss1, Kif13b, Poln, Scn8a,
Cntn2, Ppm1f, Atp6ap2, Corin, Itgb5, Scnn1a, Paics, Rnf7, Bace2, Nadk, Mad1l1, Hhex, Pid1, Slc26a3, Mkln1, Fgf20, Sfpq, Agps, Tmem150c, Zdhhc14, Stambpl1, Pxt1, Impg1, Clcc1, Sp7,
Cd9, Tbx4, Mier3, Plekhg6, Homer3, Hbs1l, Abcb7, Ubqln1, Prickle1, Dusp16, Dnajc28, Cartpt, Fat2, Myo9a, Gtf3c3, Nedd4l, Grm8, Sae1, Nfatc1, Tcp11l1, Amn1, Vcan, Vpreb1a, Vwf, Snip1,
Tdrd7, Vwa2, Adam12, Casp6, Rnf220, Tbc1d19, Foxp1, Smad7, Pip4k2b, Grik3, Ttc17, Sh3rf3, Gadd45a, Arhgef1, Fbn1, Sec14l1, Sec22b, Mrm1, Litaf, Slc2a10, Anapc1, Ptch1, Snx2, Barx1, Srcin1,
Sipa1l2, Bicd2, Slc7a1, Ptpn1, Dolk, Phf5a, Phlda1, Gsdmc, Mtx2, Cdc42ep5, Osbpl9, Dus3l, Parm1, Tap2, Erap1, Tktl2, Hdc, Hic2, Tmem223, Smg6, Gsn, Rgs18, Gpr160, Gata3, Kctd15,
Zfpm1, Esd, Dyrk3, Smarcad1, Thnsl2, Dab2ip, Slc15a1, Prpf3, Mars2, Fos, Sod1, S100a8, Kctd5, Gpr6, Cul3, Slc45a1, Faf1, Col4a1, Lhfpl4, Spats1, Trpm8, Gpr52, Adsl, Lrp1, Shq1,
Sstr1, Ywhae, Srgap1, Paip2b, Atf1, Arrb2, Ngef, Dock7, Dact1, Hnrnpr, Tmem26, Rgma, Stk17b, Arl14, Arrdc4, Actl9, Slc17a2, Limk1, Chia1, Slc6a7, Maml3, Tbc1d30, Arhgap31, St14, Fam43a,
Klf10, Tmem38b, Usp38, Elovl6, Igsf10, Ttll4, Hspa14, Snx19, Fshb, Etaa1, Lima1, Ttll11, Tnk1, Gmppb, Ctss, Hivep1, Fmnl1, P2ry1, Laptm4b, Rsl24d1, Raf1, Fgf10, Arl4a, Cdyl2, Nup85,
Prtg, Mcf2l, Sec31a, Gpr139, Ryk, Rxfp4, Rreb1, Lrrc7, Cds1, Map3k14, Ftmt, Rabl2, Gphb5, Utp15, Scoc, Alpk2, Atp8a2, Ammecr1l, Tnk2, Vti1a, Dctn1, Spry4, Atp7a, Cdc23, Tmc4,
Gpbar1, Rnf112, Kazald1, Tab2, Dyrk2, Slc38a4, Rela, Gng2, Gnpda1, Zp2, Tmem212, Prr15, Gle1, Kdm2a, Twist2, Rad52, Gstm2, Stoml3, Ezh1, Gtf3a, Lekr1, Ptgs2, Trim36, Ankrd34a, Myl10,
Klhl24, Sdr42e1, Poc5, Syf2, Pik3cg, Hectd3, Spdyaos, Mfhas1, Ankhd1, Angpt1, Ssbp3, Rpe, Gps1, Has2, Cntrob, Svil, Cdh20, Slc5a8, Ces1g, Ano5, Unc5a, Dpm2, Epn2, Crebl2, Depdc1b,
Leo1, Trerf1, Tuba1c, Asah2, Fbxl20, Anxa10, Loxl4, Mxra8, Ssbp2, Smarca4, Bap1, Slc24a1, Rpl21, Tbc1d2, Dhx16, Fndc3a, Kcnj12, Lpar3, Mark3, Epha7, Jak1, Fech, Abcb9, Snx10, Cog8,
Pecr, Pou4f3, Fto, Col27a1, Cdc14b, Dnajb8, Usp28, Tbc1d1, Anxa9, Kifc1, Kcnmb2, Pcca, Glp2r, Srd5a2, Plekhj1, Tbl1xr1, Cebpb, Tjp2, Prss21, Hddc2, Mgat5b, Vegfa, Slc45a3, Kdm1a, Cand1,
Elfn1, Casd1, Guca1b, Atoh7, Apold1, Fxyd4, Eif3d, Cd109, Ttc27, Smap2, Celf2, Arfip1, Map2k3, Rnf150, Ptk2b, Neurl1b, Edem1, Tnfrsf21, Dtx4, Abtb2, Serbp1, Hk2, Rab26, Slc4a4, Gckr, Map4k5,
Vgll4, Retn, Kcnk3, Dsn1, Emilin3, Cacng1, Ndufb4, Sestd1, Mchr1, Pigz, Ywhaq, Tsga13, Bcas2, Ppp2ca, Plekhf2, Foxl1, Pacsin3, Mefv, Pla2g4d, Cacna1h, Sepsecs, Hif1an, Kctd20, B4galt2, Iah1,
Trim27, Thap1, Pdlim3, Mrap2, Gpam, Ubxn7, Cdh16, Slc25a23, Rpusd4, Tkt, Lrpap1, Mark1, Mcph1, Ndfip1, Fbxo34, Trim71, Tex13a, Snapc2, Srgn, Itpr1, Ahcyl2, Pdgfa, Mctp2, Abhd15, Nol11,
Socs1, Dlx1, St7, Sstr3, Tle3, Wipi1, Rad50, Pcbp1, Adh7, Ankrd24, Irs1, Ccnyl1, Mlf1, Dnajb6, Tspan3, Marcksl1, Heatr6, Crh, Man1c1, Col13a1, Minpp1, Kcnb1, Icos, Dtnbp1, Foxd3,
Bnip1, Cuzd1, Afap1l2, Pde4d, Cacna2d2, Tor2a, Foxa2, Lgals3bp, Gpr179, Atp1a3, Nfkbiz, Irx6, Chrnd, Traf3ip2, Olfml1, Slc12a8, Neurog3, Slc24a4, Wnt2b, Phf21a, Thtpa, Mxi1, Gmpr, Ndel1, Commd3,
Calml3, Frem3, Klf2, Hs2st1, Vapa, Cox8a, Rpl4, Rbm8a, Kif13a, Rbm4, Arrdc3, Lenep, Slc38a1, Gng13, Bfsp1, Pdzd2, Trps1, Mctp1, Rab18, Myc, Tmem123, Sema4d, Gdap1, Ifne, Mrps10,
Rcvrn, Tcf7l1, Efhc2, Adora1, Thap6, Naa50, Nck1, Lmbrd2, Cyp26c1, Pias3, Ntng1, Cdc40, Gjb5, Gpr21, Lrrc17, Slc24a2, Faim2, Prima1, Ubn2, Igf2bp1, Cep63, Il15, Adipoq, Ptk7, Nfat5,
Thsd7b, Ugcg, Celf4, Asxl1, Arhgef7, Rnf11, Cse1l, Pias4, Plcb2, Fam161a, Arfgef1, Cacna1a, Carhsp1, Il6st, Mipep, Mcm3, Traf1, Chrnb1, Kdm2b, Spon1, Lrrc66, Pde6c, Tlr5, Extl2, Slc7a14,
Mapk9, Efnb2, Ap3b1, Spdef, Zfand3, Rhbdd1, Lrrc55, Aff3, Gpm6b, Clps, Wwox, Myoz3, Psmd1, Tubg2, Vamp3, Slco4c1, Dip2b, Hecw2, Mphosph6, Mep1a, Eri3, Kcnn3, Alox12, Sod3, Lonp1,
Bahd1, Myt1, Slc2a12, Rftn1, Vit, Ppp1r9a, Cdkl3, Actr2, Txlnb, Clic4, Eif2ak3, Usp32, Patl1, Cdv3, Ext1, Slc4a1, Lifr, Dleu7, Incenp, Cnnm2, Galm, Nps, Cxcr6, Rrm1, Ostf1,
Scamp1, Xpnpep1, Egln3, Cebpg, Lypd6b, Igfbp2
